Organism: Homo sapiens
Source: miEAA, TransmiR Transcription factors precursor

microRNAs (3):
- hsa-mir-12136
- hsa-mir-4737
- hsa-mir-4756

microRNA set: CBX5
